# Cxcl13

Organism: Mus musculus
Source: miEAA, miRTarBase mature

microRNAs (2):
mmu-miR-122-5p, mmu-miR-186-5p
